Disease: Autoimmune thyroid disease
Species: Homo sapiens
Database: DisGeNET, all sources
UMLS: C0178468
Class: Disease or Syndrome

Score 0.1 to 0.3 (4):
CTLA4 TG TPO TSHR

Score below 0.1, mostly text-mined (103):
HT, HLA-DRB1, SLC5A5, PTPN22, HLA-DQA1, IL10, FCRL3, LINC01193, AIRE, FAS, GAD1, HLA-DOA, IFNG, IL2RA, IL4, IL12B, SPP1, TGM2, THRB, TNF, VDR, IL22, FOXP3, ZFAT, RBM45,
NUDT10, BLK, CD28, CD80, CD86, CRYGD, CSN2, DNASE1, DNMT1, DNMT3A, DNMT3B, FLNB, GJA1, GNAS, HLA-C, HLA-DPB1, HLA-DQB1, HLA-G, HSPA1A, HSPA1B, ICA1, IRF8, IFNA1, IFNA13, IL6,
IL15, IL17A, IL18, CXCL10, ISG20, MBL2, MCL1, MTNR1A, MTNR1B, MTRR, NFE2L2, NPPA, SLC26A4, PTEN, PTGDS, RAG2, CCL3, CXCL12, SLC12A3, SLC22A4, STAT3, TGFB1, TMSB4X, TRAF1, TNFRSF18,
IL18R1, HESX1, EBI3, CD226, NLRP1, DICER1, SIRT1, IL37, CD274, ICOS, IL21R, TNFRSF12A, UBASH3A, BANK1, NUDT11, SLC30A10, RNPC3, ENAH, IL21, IFIH1, TLR10, EGLN2, IL23R, SLC30A8, AIS1,
AITD1, MAFA, RAB4B-EGLN2
